# AC007740.1

Organism: Homo sapiens
Source: miEAA, NPInter precursor

microRNAs (3):
hsa-mir-196a-2 hsa-mir-421 hsa-mir-98
